Transcription factor: ZNF320 (zinc finger protein 320)
Species: Homo sapiens
Database: ChEA3 tissue library, urinary
Content: genes co-expressed with the factor in samples of this tissue

Co-expressed genes (300):
ZNF321P, ZNF814, ZNF587, ZNF506, ZNF440, NPIPB4, ZNF552, ZNF562, ZNF264, ZNF587B, UBAP1L, POLR2J3, PSMD10P1, VMAC, MPV17L, PLEKHH1, IPO5P1, AVL9, SRP72P2, WASH5P, ZNF846, ACTR3C, ZNF429, CTD-2245F17.3, ZNF439,
CATSPER2, ZNF397, ARIH1, ZNF561, ARL17B, ZNF26, ZNF726, SMG1, GK5, ZNF549, PROX2, CFLAR, ZNF611, TOR1AIP2, MAVS, SPDYE2, ZNF559, MLANA, N4BP2L2, ZNF431, HCAR1, VPS53, SFT2D2, ZFP14, ELMOD3,
GTF2IRD2, SLC35A3, AC074141.3, HERC4, PCBD2, ZNF528, ZNF493, ZNF606, MR1, ZNF708, ZNF675, KRR1P1, KANSL1, RP1-168P16.3, ZNF514, PLEKHM1P1, UBN2, ZNF8, ZNF83, PSD4, ZNF765, RDH13, ZNF808, RSKR, ZNF557,
ZNF69, MAPKAPK5, TMC7, SLX4IP, RP11-474L11.5, THAP6, NSUN5P1, ZNF844, ZNF630, DLEU1, GFOD2, NKTR, ZNF891, SAR1B, ZNF100, SPDYE10, USP8, RPL32P3, TAS2R4, ZNF793, ZNF28, AGO3, EP400P1, ZNF347, ZNF329,
HINFP, DMAC2L, CATSPERB, SIDT1, C3orf62, RP11-124L9.1, ZNF37BP, ZNF785, NAIP, RP11-11M20.2, KCNRG, ZNF626, DPH6, PAAF1, AVIL, C6orf163, TRIM13, ZNF662, CRIPTOP5, CTC-559E9.6, ALOX12P2, CENATAC, RP11-226E21.4, ZNF430, LRIG2,
SLC60A2, CTD-2554C21.2, NEIL1, CLN5, ANKMY1, PCSK7, C12orf76, L3MBTL1, CABP4, ZNF621, GSTO2, SLC25A16, ORC4, ZNF674, BTBD18, ZNF605, CTD-2026D20.3, HERC2P9, ZNF20, AP5S1, ZKSCAN1, HNRNPA1P54, RP11-346C16.1, HEMK1, SDR42E1,
ZNF615, RP3-522J7.5, ZNF799, ZNF253, SLC35E2A, POM121L7P, BCAS4, ZNF548, NOPCHAP1, SH2D3A, SACK1F, PXMP4, DELEC1, ZNF43, ZNF788P, MED28, C2orf81, ZNF774, XPNPEP3, ZBTB8B, CEP43, POU5F2, OMG, SRMP2, TBX3,
GSDMB, RP11-114M5.1, DDX18P5, TAF8, SCAND2P, MRNIP, NKPD1, THADA, RP11-420K14.6, MDM4, FARP1, JMJD7-PLA2G4B, FSIP2, ZNF568, FAM227A, TTYH1, HLA-DQA1, RPL10AP1, SPDYE16, MSI2, TTLL3, FAM186B, ZNF789, ZNF551, ACP6,
TRIM72, TSEN2, TAS2R3, MTO1, RP1-315G1.1, XRRA1, LIMD1, IQANK1, ZBTB25, EFCAB5, PBOV1, ARID1B, HSD17B2, POC1B, LETMD1, ZNF600, TMEM68, AC002543.2, RP11-420K10.1, AC109486.1, ATP1A4, ANKDD1A, AP4S1, HSH2D, DRC8,
SMG1P7, TCEANC2, DNAL1, TVP23C, FAM221A, SPIRE2, NEDD4, MYH7B, RAD51D, FNTA, ZNF250, ZNF70, NSUN4, LINC02210, ZNF445, ZNF619, KIAA1328, RBM28, RP11-551L14.4, LRCH3, TMEM236, CTD-2540L5.9, ZNF345, FBXL20, ODCP,
ATG14, GOSR1, EMP2, ZNF383, ZNF121, PSMG4, FUT2, NRDE2, TLCD2, OPRD1, PIGL, BMS1P1, CCSER1, SCAI, ZNF17, RILPL1, ARHGEF12, ABI2, AGBL2, ZNF563, RP5-1100E15.4, PCDHGA8, CTCFL, REL, RSPH3,
ZNF776, BRI3BPP1, TYW5, FRK, ZNF610, B4GALNT2, CTD-2522E6.4, EXOSC6, ZNF558, RPS6KA5, ZNF470, SPG11, TMEM67, PGBD4, RP4-633I8.3, CHST12, FRY, GABPB2, GPR157, A1BG, ZNF91, ARFGEF3, TRIM66, PCDHB1, TSPAN31
